Organism: Homo sapiens
Source: Enrichr library Rummagene signatures
Set type: gene sets mined from supplementary tables of open-access papers
Resource: https://rummagene.com/

Labelled up (94):
CTSH, EAPP, ELOB, ENG, FGF7, FZD8, GMNN, GRB7, HAND2, HIVEP3, HLX, HSF2, HSPA5, HYAL2, INS, INSM1, KLF9, LGALS9, LGALS9B, LGALS9C, MAP2K5, MAPK8IP1, MAPRE3, MEF2C, MEIS3,
MEIS3P1, MEIS3P2, MLXIPL, MTPAP, MYT1, NANOS1, NCK2, NDN, NDUFA13, NEUROD1, NGF, NKX2-2, NOVA1, NPAS3, NPM1, NR0B1, NR6A1, NUP93, OSR2, PAX6, PF4, PF4V1, PHB2, PIK3R2, POLR1C,
POLR2I, PRKACA, PRKD1, PSMB5, PSMC2, PSME1, PTGIS, RAB26, RFX8, RGMA, RIPPLY2, RORB, RPS6KA5, SERPINE2, SLC38A3, SLIT3, SNAI2, SOX12, SRF, SSBP3, SSBP4, STK40, TAF9, TAGLN3, TBL1X,
TBL1Y, TCEAL1, TCF21, TCF7, TLE2, TLR4, TMSB4X, TRIM6, TRIP6, TSHZ1, TSPYL2, TWIST1, TXK, USP2, VWC2L, YBX1, ZFHX4, ZFP36L2, ZNF414

Set: PMC6547541-13059 2019 1713 MOESM2 ESM.xlsx-PageRank UP-Unnamed 22
Study: PMC6547541
